Regulon: BEH4 binding targets
Species: Arabidopsis thaliana
Database: Plant Cistrome DAP-seq (O'Malley et al. 2016)
Family: BZR
Product: BES1/BZR1 homolog 4
GEO sample: GSM1925154
Assay: DAP-seq on PCR-amplified, unmethylated leaf genomic DNA
Peaks: 176
Target rule: peak summit from 1,000 bp upstream to 200 bp downstream of the gene start

Genes with a peak near their start (76):
ABIL1, AHL18, ASL1, AT1G04290, AT1G12250, AT1G14330, AT1G21975, AT1G25300, AT1G59860, AT1G64140, AT1G64142, AT1G65920, AT1G68110, AT1G76220, AT2G01010, AT2G01020, AT2G01021, AT2G01023, AT2G08986, AT2G18540, AT2G29510, AT2G38820, AT2G42920, AT2G45685, AT3G07250,
AT3G19500, AT3G29075, AT3G41979, AT3G55430, AT3G59490, AT3G59500, AT3G60690, AT4G01671, AT4G16146, AT4G22180, AT5G05985, AT5G10340, AT5G16140, AT5G22580, AT5G51340, AT5G52430, AT5G65300, AT5G66080, AT5G66090, BEH2, BRG3, BTI3, CLS, DES-1-LIKE, DFB,
EDM2, FEZ, FHL, HCF106, HTA8, ITPK1, LBD31, MIR164c, MIR396b, MTP11, MYB56, NAC102, ORTHL, PEI1, PGLCT, PRA1.A2, RABA2b, RNEE/G, RPL23AA, RVE8, SWI1, TOPP3, TOPP7, TOZ, TPI,
TPPI
